Organism: Dictyostelium discoideum
Source: Gene Ontology annotations
Aspect: molecular function
Evidence codes: ISS sequence or structural similarity

Genes annotated directly (1):
- fdxr (NADPH:ferredoxin oxidoreductase): enables, ISS

GO term: ferredoxin-NADP+ reductase activity
Catalysis of the reaction: 2 reduced [2Fe-2S]-[ferredoxin] + NADP+ + H+ = 2 oxidized [2Fe-2S]-[ferredoxin] + NADPH.
Identifier: GO:0004324
Synonyms: ferredoxin-NADP reductase activity
Parent terms: is a ferredoxin-[NAD(P)H] reductase activity
